Disease: chromosome 10q23 deletion syndrome
Species: Homo sapiens
Database: Rat Genome Database disease ontology annotations
Description: A chromosomal deletion syndrome that is characterized by dysmorphic facies, developmental delay and multiple congenital abnormalities and huvenile polyposis, has material basis in recurrent deletions of chromosome 10q22.3-q23.2.
Identifier: DOID:0060389
Parent terms: is a chromosomal deletion syndrome; is a Adenomatous Polyps
Evidence codes: ISS sequence or structural similarity

Genes annotated directly (1):
- BMPR1A (bone morphogenetic protein receptor type 1A): ISS from MouseDO
